Organism: Homo sapiens
Source: miEAA, MNDR precursor

microRNAs (414):
hsa-mir-93, hsa-mir-107, hsa-mir-610, hsa-mir-33b, hsa-mir-193b, hsa-mir-629, hsa-mir-345, hsa-mir-675, hsa-mir-760, hsa-mir-598, hsa-mir-146a, hsa-mir-302f, hsa-mir-487b, hsa-mir-513c, hsa-mir-619, hsa-mir-503, hsa-mir-596, hsa-mir-944, hsa-mir-765, hsa-mir-1287, hsa-mir-29c, hsa-mir-493, hsa-mir-616, hsa-mir-190a, hsa-mir-216b,
hsa-mir-630, hsa-mir-1299, hsa-mir-1286, hsa-mir-422a, hsa-mir-33a, hsa-mir-561, hsa-mir-1231, hsa-mir-21, hsa-mir-323b, hsa-mir-330, hsa-let-7g, hsa-mir-155, hsa-mir-1266, hsa-mir-624, hsa-mir-498, hsa-mir-544b, hsa-mir-302a, hsa-mir-1275, hsa-mir-379, hsa-mir-526b, hsa-mir-369, hsa-mir-766, hsa-mir-520d, hsa-mir-375, hsa-mir-205,
hsa-mir-1471, hsa-mir-301b, hsa-mir-30d, hsa-mir-301a, hsa-mir-372, hsa-mir-451a, hsa-mir-519e, hsa-let-7e, hsa-mir-4257, hsa-mir-92b, hsa-mir-617, hsa-mir-135b, hsa-mir-1224, hsa-mir-193a, hsa-mir-659, hsa-mir-654, hsa-mir-942, hsa-mir-592, hsa-mir-636, hsa-mir-199b, hsa-mir-571, hsa-mir-520b, hsa-mir-767, hsa-mir-216a, hsa-mir-106b,
hsa-mir-933, hsa-mir-507, hsa-mir-425, hsa-mir-497, hsa-mir-519b, hsa-mir-1305, hsa-mir-1207, hsa-mir-548b, hsa-let-7i, hsa-mir-223, hsa-mir-637, hsa-mir-663a, hsa-mir-217, hsa-mir-718, hsa-mir-149, hsa-mir-564, hsa-mir-641, hsa-mir-433, hsa-mir-2110, hsa-mir-377, hsa-mir-30e, hsa-mir-501, hsa-mir-518b, hsa-mir-502, hsa-mir-1228,
hsa-mir-1322, hsa-mir-98, hsa-mir-23b, hsa-mir-527, hsa-mir-133b, hsa-mir-1227, hsa-mir-148b, hsa-mir-1323, hsa-mir-488, hsa-mir-130a, hsa-mir-34b, hsa-let-7c, hsa-mir-20b, hsa-mir-378f, hsa-mir-668, hsa-mir-27a, hsa-mir-3151, hsa-mir-622, hsa-mir-96, hsa-mir-519d, hsa-mir-151b, hsa-mir-603, hsa-mir-302e, hsa-mir-449c, hsa-mir-1245b,
hsa-mir-150, hsa-mir-575, hsa-mir-1180, hsa-mir-621, hsa-mir-642b, hsa-mir-367, hsa-mir-1260a, hsa-mir-519c, hsa-mir-557, hsa-mir-452, hsa-mir-19a, hsa-mir-382, hsa-mir-614, hsa-mir-204, hsa-mir-198, hsa-mir-602, hsa-mir-30a, hsa-mir-650, hsa-mir-32, hsa-mir-657, hsa-mir-302b, hsa-mir-182, hsa-mir-1293, hsa-mir-523, hsa-mir-154,
hsa-mir-383, hsa-mir-1247, hsa-mir-410, hsa-mir-409, hsa-mir-455, hsa-mir-572, hsa-mir-611, hsa-mir-376b, hsa-mir-296, hsa-mir-640, hsa-mir-374a, hsa-mir-485, hsa-mir-362, hsa-mir-506, hsa-mir-139, hsa-mir-520e, hsa-mir-191, hsa-mir-188, hsa-mir-1271, hsa-mir-584, hsa-mir-25, hsa-mir-299, hsa-mir-181d, hsa-mir-365b, hsa-mir-520g,
hsa-mir-181c, hsa-mir-615, hsa-mir-935, hsa-mir-517a, hsa-mir-500a, hsa-mir-545, hsa-mir-346, hsa-mir-342, hsa-mir-378a, hsa-mir-423, hsa-mir-1915, hsa-mir-646, hsa-mir-1249, hsa-mir-744, hsa-mir-499b, hsa-mir-424, hsa-let-7b, hsa-mir-337, hsa-mir-211, hsa-mir-483, hsa-mir-922, hsa-mir-708, hsa-mir-648, hsa-mir-1296, hsa-mir-574,
hsa-mir-95, hsa-mir-106a, hsa-mir-642a, hsa-mir-3148, hsa-mir-15a, hsa-mir-522, hsa-mir-376c, hsa-mir-938, hsa-mir-197, hsa-mir-17, hsa-mir-1246, hsa-mir-504, hsa-mir-1909, hsa-mir-1179, hsa-mir-381, hsa-mir-18a, hsa-mir-513b, hsa-mir-214, hsa-mir-2861, hsa-mir-122, hsa-mir-145, hsa-mir-1297, hsa-mir-885, hsa-mir-10a, hsa-mir-449b,
hsa-mir-1234, hsa-mir-134, hsa-mir-582, hsa-mir-130b, hsa-mir-185, hsa-mir-671, hsa-mir-200c, hsa-mir-589, hsa-mir-517c, hsa-mir-196b, hsa-mir-328, hsa-mir-147a, hsa-mir-99a, hsa-mir-186, hsa-mir-338, hsa-mir-421, hsa-mir-15b, hsa-mir-1303, hsa-mir-384, hsa-mir-625, hsa-mir-490, hsa-mir-210, hsa-mir-148a, hsa-mir-324, hsa-mir-30b,
hsa-mir-378b, hsa-mir-378g, hsa-mir-143, hsa-mir-136, hsa-mir-212, hsa-mir-520f, hsa-mir-18b, hsa-mir-1181, hsa-mir-583, hsa-mir-632, hsa-mir-487a, hsa-mir-183, hsa-mir-532, hsa-mir-378i, hsa-mir-1258, hsa-mir-190b, hsa-mir-593, hsa-mir-187, hsa-mir-551a, hsa-mir-492, hsa-mir-448, hsa-mir-22, hsa-mir-27b, hsa-mir-429, hsa-mir-302d,
hsa-mir-1202, hsa-mir-140, hsa-mir-378e, hsa-mir-297, hsa-mir-142, hsa-mir-340, hsa-mir-873, hsa-mir-638, hsa-mir-371a, hsa-mir-325, hsa-mir-567, hsa-mir-510, hsa-mir-612, hsa-mir-600, hsa-mir-662, hsa-mir-520c, hsa-mir-605, hsa-mir-200a, hsa-mir-518e, hsa-mir-599, hsa-mir-10b, hsa-mir-525, hsa-mir-628, hsa-mir-1256, hsa-mir-539,
hsa-mir-34a, hsa-mir-222, hsa-mir-658, hsa-mir-1229, hsa-mir-1301, hsa-mir-1245a, hsa-mir-491, hsa-mir-2355, hsa-mir-500b, hsa-mir-3186, hsa-mir-489, hsa-mir-320e, hsa-mir-431, hsa-mir-1827, hsa-mir-23a, hsa-mir-302c, hsa-mir-411, hsa-mir-520a, hsa-mir-361, hsa-mir-577, hsa-mir-660, hsa-mir-374b, hsa-mir-146b, hsa-mir-711, hsa-mir-449a,
hsa-mir-192, hsa-mir-126, hsa-mir-518f, hsa-mir-661, hsa-mir-125a, hsa-mir-373, hsa-mir-627, hsa-mir-218-1, hsa-mir-28, hsa-mir-635, hsa-mir-152, hsa-mir-595, hsa-mir-339, hsa-mir-520h, hsa-mir-655, hsa-mir-569, hsa-mir-320a, hsa-mir-141, hsa-mir-144, hsa-mir-1183, hsa-mir-518c, hsa-mir-663b, hsa-mir-769, hsa-mir-552, hsa-mir-548c,
hsa-mir-378h, hsa-mir-365a, hsa-mir-127, hsa-mir-370, hsa-mir-218-2, hsa-mir-3196, hsa-mir-495, hsa-mir-3163, hsa-mir-298, hsa-mir-326, hsa-mir-335, hsa-mir-508, hsa-mir-511, hsa-mir-151a, hsa-mir-100, hsa-mir-1236, hsa-mir-31, hsa-mir-215, hsa-mir-4306, hsa-mir-34c, hsa-mir-758, hsa-mir-363, hsa-mir-378c, hsa-mir-208b, hsa-mir-524,
hsa-mir-432, hsa-mir-652, hsa-mir-99b, hsa-mir-195, hsa-mir-224, hsa-mir-647, hsa-mir-505, hsa-let-7d, hsa-mir-300, hsa-mir-601, hsa-mir-221, hsa-mir-26b, hsa-mir-147b, hsa-mir-499a, hsa-mir-484, hsa-mir-542, hsa-mir-608, hsa-mir-1469, hsa-mir-544a, hsa-mir-1290, hsa-mir-202, hsa-mir-208a, hsa-mir-29a, hsa-mir-570, hsa-mir-633,
hsa-mir-494, hsa-mir-3940, hsa-mir-591, hsa-mir-454, hsa-mir-323a, hsa-mir-200b, hsa-mir-451b, hsa-mir-1273c, hsa-mir-20a, hsa-mir-450b, hsa-mir-132, hsa-mir-874, hsa-mir-331, hsa-mir-590

microRNA set: Cervical intraepithelial neoplasia
